# MP_ABNORMAL_HEAD_FOLD_MORPHOLOGY

Organism: Mus musculus
Source: MSigDB 2026.2.Mm, Mammalian Phenotype Ontology

any structural anomaly of the crescent-shaped, ventrally located fold of the embryonic disc at the future cephalic end of the developing embryo; it constitutes the first body fold, and initiates brain, foregut and heart development

Members (61):
- 2310011J03Rik (RIKEN cDNA 2310011J03 gene)
- Actr8 (ARP8 actin-related protein 8)
- Ap2s1 (adaptor-related protein complex 2, sigma 1 subunit)
- B4gat1 (beta-1,4-glucuronyltransferase 1)
- Bcs1l (BCS1 homolog, ubiquinol-cytochrome c reductase complex chaperone)
- Borcs6 (BLOC-1 related complex subunit 6)
- Casc3 (exon junction complex subunit)
- Ccdc59 (coiled-coil domain containing 59)
- Cenpo (centromere protein O)
- Clpx (caseinolytic mitochondrial matrix peptidase chaperone subunit)
- Cnbp (cellular nucleic acid binding protein)
- Crb2 (crumbs family member 2)
- Ctdnep1 (CTD nuclear envelope phosphatase 1)
- Ddx59 (DEAD box helicase 59)
- Dolk (dolichol kinase)
- Eipr1 (EARP complex and GARP complex interacting protein 1)
- Elof1 (ELF1 homolog, elongation factor 1)
- Fastkd5 (FAST kinase domains 5)
- Fgfr1 (fibroblast growth factor receptor 1)
- Glrx3 (glutaredoxin 3)
- Gng5 (G protein subunit gamma 5)
- Hars2 (histidyl-tRNA synthetase 2)
- Hlcs (holocarboxylase synthetase (biotin- [propriony-Coenzyme A-carboxylase (ATP-hydrolysing)] ligase))
- Ipo11 (importin 11)
- Isca1 (iron-sulfur cluster assembly 1)
- Lefty2 (left-right determination factor 2)
- Mars2 (methionine-tRNA synthetase 2 (mitochondrial))
- Mob4 (MOB family member 4, phocein)
- Mrpl22 (mitochondrial ribosomal protein L22)
- Mrpl3 (mitochondrial ribosomal protein L3)
- Mrpl44 (mitochondrial ribosomal protein L44)
- Mrps18c (mitochondrial ribosomal protein S18C)
- Mrps22 (mitochondrial ribosomal protein S22)
- Mtpap (mitochondrial poly(A) polymerase)
- Mtx2 (metaxin 2)
- Nars2 (asparaginyl-tRNA synthetase 2 (mitochondrial)(putative))
- Ndufa11 (NADH:ubiquinone oxidoreductase subunit A11)
- Ndufa9 (NADH:ubiquinone oxidoreductase subunit A9)
- Ndufs8 (NADH:ubiquinone oxidoreductase core subunit S8)
- Nodal (nodal growth differentiation factor)
- Pkm (pyruvate kinase, muscle)
- Prkci (protein kinase C, iota)
- Ptk2 (PTK2 protein tyrosine kinase 2)
- Qki (quaking, KH domain containing RNA binding)
- Rab11a (RAB11A, member RAS oncogene family)
- Sdhaf2 (succinate dehydrogenase complex assembly factor 2)
- Ska2 (spindle and kinetochore associated complex subunit 2)
- Smad2 (SMAD family member 2)
- Sptssa (serine palmitoyltransferase, small subunit A)
- Strn3 (striatin, calmodulin binding protein 3)
- Supt20 (SPT20 SAGA complex component)
- Taf13 (TATA-box binding protein associated factor 13)
- Tet1 (tet methylcytosine dioxygenase 1)
- Timm22 (translocase of inner mitochondrial membrane 22)
- Tomm70a (translocase of outer mitochondrial membrane 70A)
- Tpk1 (thiamine pyrophosphokinase)
- Trit1 (tRNA isopentenyltransferase 1)
- Ube2m (ubiquitin-conjugating enzyme E2M)
- Washc4 (WASH complex subunit 4)
- Wdr25 (WD repeat domain 25)
- Ylpm1 (YLP motif containing 1)

Exact source: MP:0011257
